GO term: all-trans-decaprenyl-diphosphate synthase activity
Species: Dictyostelium discoideum
Database: Gene Ontology annotations
Description: Catalysis of the reaction: 7 isopentenyl diphosphate + (2E,6E)-farnesyl diphosphate = all-trans-decaprenyl diphosphate + 7 diphosphate.
Identifier: GO:0097269
Synonyms: (2E,6E)-farnesyl-diphosphate:isopentenyl-diphosphate farnesyltranstransferase activity; 2-trans,6-trans-farnesyl diphosphate activity
Parent terms: is a prenyl diphosphate synthase activity
Aspect: molecular function
Evidence codes: IEA electronic annotation

Genes annotated directly (1):
- coq1 (hexaprenyl pyrophosphate synthetase): enables, IEA
